Organism: Mus musculus
Source: MSigDB 2026.2.Mm, GO molecular function

Members (5):
- Slc35b4 (solute carrier family 35, member B4)
- Slc35d1 (solute carrier family 35 (UDP-glucuronic acid/UDP-N-acetylgalactosamine dual transporter), member D1)
- Slc35d2 (solute carrier family 35, member D2)
- Slc35g3 (solute carrier family 35, member G3)
- Tmem241

Gene list: GOMF_UDP_N_ACETYLGLUCOSAMINE_TRANSMEMBRANE_TRANSPORTER_ACTIVITY
UDP-N-acetylglucosamine transmembrane transporter activity
Exact source: GO:0005462
